NPPC
Homo sapiens, miEAA, miRTarBase mature

microRNAs (7):
- hsa-miR-449b-3p
- hsa-miR-193b-3p
- hsa-miR-203a-3p
- hsa-miR-3148
- hsa-miR-4495
- hsa-miR-548e-5p
- hsa-miR-5680
